# resistance to chemicals: increased (dodecylphosphocholine)

Organism: Saccharomyces cerevisiae S288C
Source: Saccharomyces Genome Database phenotype annotations

Genes whose perturbation gives this phenotype (1):
- PDR10 (ATP-binding cassette multidrug transporter PDR10): null, classical genetics, halo assay PMID:19452121

Parent terms: is a resistance to chemicals: increased
